Gene set: mural
Species: Homo sapiens
Database: Harmonizome dataset GeneRIF Biological Term Annotations
Set type: biological term
Association: gene-biological term associations from literature-supported statements describing functions of genes
Measurement: association by literature curation

Genes (18):
- APOD (apolipoprotein D)
- CD248 (CD248 molecule)
- CHI3L1 (chitinase 3 like 1)
- EGFL7 (EGF like domain multiple 7)
- ELANE (elastase, neutrophil expressed)
- F8 (coagulation factor VIII)
- FLT1 (fms related receptor tyrosine kinase 1)
- FOXO1 (forkhead box O1)
- FOXO3 (forkhead box O3)
- FOXO4 (forkhead box O4)
- JAG1 (jagged canonical Notch ligand 1)
- KDR (kinase insert domain receptor)
- NOTCH1 (notch receptor 1)
- NOTCH3 (notch receptor 3)
- PDGFRB (platelet derived growth factor receptor beta)
- POSTN (periostin)
- VEGFA (vascular endothelial growth factor A)
- VWF (von Willebrand factor)
